# arginase activity

Organism: Gallus gallus
Source: Gene Ontology annotations
Aspect: molecular function
Evidence codes: IBA biological aspect of ancestor; IEA electronic annotation

Catalysis of the reaction: L-arginine + H2O = L-ornithine + urea.

Genes annotated directly (2):
- AGMAT (agmatinase): enables, IEA
- ARG2 (arginase 2): enables, IEA; IBA

Identifier: GO:0004053
Parent terms: is a hydrolase activity, acting on carbon-nitrogen (but not peptide) bonds, in linear amidines
